Organism: Homo sapiens
Source: Harmonizome dataset HMDB Metabolites of Enzymes
Set type: metabolite
Association: protein-metabolite associations by manual literature curation
Measurement: association by literature curation

Genes (16):
- GABRA1 (gamma-aminobutyric acid type A receptor subunit alpha1)
- GABRA2 (gamma-aminobutyric acid type A receptor subunit alpha2)
- GABRA3 (gamma-aminobutyric acid type A receptor subunit alpha3)
- GABRA5 (gamma-aminobutyric acid type A receptor subunit alpha5)
- GABRB1 (gamma-aminobutyric acid type A receptor subunit beta1)
- GABRB2 (gamma-aminobutyric acid type A receptor subunit beta2)
- GABRB3 (gamma-aminobutyric acid type A receptor subunit beta3)
- GABRD (gamma-aminobutyric acid type A receptor subunit delta)
- GABRE (gamma-aminobutyric acid type A receptor subunit epsilon)
- GABRG1 (gamma-aminobutyric acid type A receptor subunit gamma1)
- GABRG2 (gamma-aminobutyric acid type A receptor subunit gamma2)
- GABRG3 (gamma-aminobutyric acid type A receptor subunit gamma3)
- GABRP (gamma-aminobutyric acid type A receptor subunit pi)
- GABRR1 (gamma-aminobutyric acid type A receptor subunit rho1)
- GABRR2 (gamma-aminobutyric acid type A receptor subunit rho2)
- GABRR3 (gamma-aminobutyric acid type A receptor subunit rho3)

Set: Fludiazepam
A 1,4-benzodiazepinone that has formula C16H12ClFN2O. (Chemical Entities of Biological Interest Ontology, CHEBI_31618)
Link: http://www.hmdb.ca/metabolites/HMDB15513
